Organism: Homo sapiens
Source: miEAA, miRPathDB GO Biological process mature

microRNAs (13):
hsa-miR-200a-5p hsa-miR-302a-5p hsa-miR-143-3p hsa-miR-138-5p hsa-miR-221-3p hsa-miR-126-3p hsa-miR-205-5p hsa-miR-625-3p hsa-miR-125b-5p hsa-miR-125a-5p hsa-miR-135a-5p hsa-miR-223-3p hsa-miR-1181

microRNA set: response to growth hormone
